Gene set: ARNT2
Species: Homo sapiens
Database: Harmonizome dataset JASPAR Predicted Human Transcription Factor Targets 2025
Description: aryl-hydrocarbon receptor nuclear translocator 2. This gene encodes a member of the basic-helix-loop-helix-Per-Arnt-Sim (bHLH-PAS) superfamily of transcription factors. The encoded protein acts as a partner for several sensor proteins of the bHLH-PAS family, forming heterodimers with the sensor proteins that bind regulatory DNA sequences in genes responsive to developmental and environmental stimuli. Under hypoxic conditions, the encoded protein complexes with hypoxia-inducible factor 1alpha in the nucleus and this complex binds to hypoxia-responsive elements in enhancers and promoters of oxygen-responsive genes. A highly similar protein in mouse forms functional complexes with both aryl hydrocarbon receptors and Single-minded proteins, suggesting additional roles for the encoded protein in the metabolism of xenobiotic compounds and the regulation of neurogenesis, respectively. [provided by RefSeq, Dec 2013] (NCBI Entrez Gene Database, 9915)
Link: https://ncbi.nlm.nih.gov/gene/9915
Set type: transcription factor
Association: target gene-transcription factor associations predicted using known transcription factor binding site motifs
Measurement: association by computational motif search

Genes (1138):
H4C15, GET4, TEX28, TKTL1, CIART, TFDP3, LAMP1, ILF3, USP9Y, MPC1L, ECHS1, GTPBP6, TRIM50, FKBP6, SLC25A31, EPS8L2, FAM174C, ENO1, PICALM, XKR9, POTEH, CTSF, LIMK1, PROC, CLUL1,
DDX18, TRIM74, CENPS-CORT, KRTAP2-3, KRTAP2-2, NHLRC1, CDC37, RNASEH1, EGFL7, ACHE, ZZZ3, SRMS, MTHFR, SCO2, SLC25A13, ZNF438, SPG21, KAT5, PLD6, LRIG3, FAM184B, LACTB2, POTEM, FRMD4A, NEURL2,
SUMO2, SLC39A13-AS1, ZNRF2, CCDC169-SOHLH2, CLCN7, GTF3A, PER3, ZNF565, SACK1F, ZMAT3, DHDDS, KLHL34, PMVK, LONP1, FFAR2, DNPH1, UBE2R2, PRSS38, ALDH3B1, MLH3, TBC1D3G, DUT-AS1, NPIPB12, SLC30A5, FN3K,
CERS1, APBB3, SLC35A4, TBC1D15, SPTBN4, FAM131C, MX2, MMACHC, NLRP3, NUP50, ZNF239, LMBR1, PDPR, ULK3, MRPL43, ZNF212, F7, VN1R5, NAPSA, TAF4B, CHIC2, APLN, AOPEP, OR11A1, ACD,
CERS3, SMIM29, DLL4, CDC16, LPO, CLIC1, MRPL23, AMDHD2, BAX, IGF2R, RNASEK, DVL2, THAP8, WDR62, MZB1, PPP1R1B, OSGEP, FNIP1, TMEM171, BEX2, ZNF814, FOXRED2, PPY, PIP4P1, MORC2,
ZBED6, ZC3H11A, NKIRAS1, RRAGB, CLCN6, RRP7A, PNPLA8, HELT, CENPM, SMIM45, SPPL3, DYM, RRAGC, GNPDA1, WSB1, GMNN, RNF227, GALP, FMR1, SLC25A32, PWP1, CDK5RAP3, PLPP2, PHYHIP, CENPP,
SAR1B, SEC24A, MBTD1, GOLGA6L2, SNAI1, MAMDC4, SFTPA2, YBX1, UQCR11, HRAS, USP48, TMEM185B, COMMD3-BMI1, MYBBP1A, ATP7A, PGK1, CCNYL1, IL34, SLC13A3, VCF2, SNRPC, MYOCOS, SELENOP, PNPO, GLYR1,
DNAJC5, CPLX3, LHFPL7, RNF115, MAFG, SGSH, ZNRF3, MMP21, SDE2, CATSPERD, ACTR5, LACRT, DUSP2, MFF, TESMIN, ISG15, ATIC, GEMIN5, COG5, AK8, MIPEP, GCC2, GOLIM4, PNMA6E, TFDP1,
TDRD1, LRRC37A3, VAC14, NMRK2, PDPK1, RMND1, DCPH1, OXA1L, GPHN, NDUFB8, LRTM1, QTGAL, PNMA8A, NMUR1, GIMAP5, LAMTOR5, PRSS55, ARC, UNC13D, FAM178B, HECA, SPNS1, ABCA2, MPZ, TAMM41,
C1QC, SLC16A3, RRAGD, ARHGDIA, TIMM13, POLK, GDNF, SPTLC1, RXRA, FAM3B, LY6E, EEF1AKMT4-ECE2, FBXO10, LZTS1, LILRA4, MACROD1, RNF207, TBC1D22A, INO80, CLXN, ADNP2, TTLL4, PRSS53, AGA, ZBTB24,
RGL4, IL3RA, VBP1, CST7, LDHA, CDH15, CGB2, TBX5, ZBTB37, DSCAM, CALCOCO2, HIGD1C, PYDC1, MTHFD1L, DGLUCY, CLUH, PARVB, SNX32, ODAD1, ASNS, NCR3LG1, SLC38A1, KCNN1, AMZ1, AMIGO1,
ZNF496, MLST8, MFNG, ZNF57, LMX1A, NAT10, PCNX4, C1QTNF8, PPM1E, RNF212, OR2H1, SGSM2, NPIPB11, DDX43, GRN, IFITM2, ZNF575, TM4SF20, PP2D1, RMI2, KISS1R, NICOL1, HS3ST5, XYLT2, MAP1LC3C,
ERC2, NOC3L, CLDN3, TACC3, ENTPD5, BBOF1, MIXL1, CFAP418, PLS3, CARHSP1, SPDYE16, TTC24, FANCG, DOC2A, DNAH14, LRCH3, H2AC11, TUBA8, PKN1, BTAF1, GMEB1, IGF1R, HPS5, WASHC2A, WASHC2C,
RPUSD4, SIRAL1, ARFGEF2, CCND3, DHX35, UBE2B, CDKL3, TULP4, CUTA, GTF2A1, UBAP2, PTPRS, HSPBAP1, GIGYF1, EIF4G1, ZMYM1, SLC23A1, SIRT1, TSR3, GNPTG, TMEM116, CLEC18A, HOXC13, STMN1, ZFYVE26,
DNAJB9, THAP5, TERB1, ENTHD1, TBCEL, LINC02854, HEXA, MED28, ERN1, FGF6, SAYSD1, EN2, PPP1R3B, HGH1, CTSD, GATD1, PHF20L1, TUG1, ATG3, MAX, WWP2, NKG7, COLEC12, HNRNPH2, SPMAP2,
EML4, HUS1, EIF3E, RBM15B, EMC2, TBC1D17, IP6K1, CD55, TRIP6, UTP18, TGFBRAP1, SNRPA, PNLDC1, UBE2Q1, KCNJ2, TSNARE1, TMEM219, GNA13, RAD23A, PEX3, WDR6, TEX12, COMMD9, STEEP1, ARMCX5-GPRASP2,
NIT1, PFDN2, TAC1, SEMA6D, TRPM7, RFESD, CCDC169, ATP5ME, ZNF367, KLRG1, CDK16, QTRT1, CYP2D7, SIRT2, PAGE5, NEMP1, OR2A2, MRAS, MLXIPL, RAB11FIP1, CIPC, CUL5, ABCB6, SNX5, POLR3C,
ACOX3, ICAM5, BMAL2, CCDC154, KCNH8, UTY, OSBPL1A, SGCA, AOX1, PTEN, OTUD1, CREBRF, NAGPA, HOOK1, SLC35H1, ATP6V0D1, CKAP4, JOSD1, RBMY1D, DAZAP1, ALPL, HSFX1, CDK20, NOL8, TELO2,
SMYD3, DDN, SLC35D4, HOXB4, WEE1, WDR35, GMPPB, DUSP12, COX7B2, RALB, RNF138, KRTAP5-7, PTDSS2, SERPINA2, PARVA, GPNMB, RAET1G, CLPSL2, NDUFA11, STK31, PPP1R37, HS1BP3, HOXA5, PARP6, LMTK3,
COX6A2, SET, ATP2B1, GPR32, KAT6A, DNAJC16, CATSPERT, MTRES1, SLC33A2, CA14, STC2, H3C13, RAB39A, MRPL49, FAU, ACTL8, IL6R, MYH7B, CHTF18, HSPBP1, TPSB2, FITM1, HERPUD1, C5AR2, TCEAL6,
LCORL, BNIP3L, PHC3, YPEL5, NRIP3, ACAP3, DHRS12, RAB3GAP2, LRRC14B, CD22, AIDA, TNRC6C, TRAF3, NKX6-3, UQCC2, MCRIP1, FRA10AC1, ATP5MC1, PPP1R26, DEFA4, ISOC2, UTP14A, TRPM2, NTPCR, RAB11FIP2,
LRRC45, SMCR8, AKAP12, TANK, MTMR9, COLEC10, HABP4, TNNT2, SCARA3, NYAP1, DCLRE1B, GYG2, GNL1, RNF103-CHMP3, HMGA2, SOWAHA, ZNF207, SLC20A1, AAAS, CEP63, ZKSCAN2, COMMD5, ABCA9, MCTS2, NAB2,
AFF2, ZNF417, GATA5, PRMT3, LMTK2, SCLY, CEACAM1, ANKRD37, HSDL1, DNAAF1, HPSE, RAB3A, YY2, ARF6, HOMER2, TCL1B, PAFAH1B3, CHID1, SLC46A1, RASSF10, MTUS1, SLC7A5, PIWIL1, VN1R2, HNRNPCL4,
F2RL3, EML5, BOK, PTH1R, PNMA3, CFH, CHGA, GTF3C4, KLHL42, SAP25, ZNF835, PGM2, NPAS2, AIFM1, TMEM204, DDX51, CCT6B, TXN2, NT5C, CD5L, GNB2, UBE2V2, CD248, PCDHGA5, NFX1,
ASIC1, CFAP276, DUS4L-BCAP29, THAP7, DCHS2, SMCHD1, SPPL2C, UBXN6, CEP83, GPD1, G6PC3, SLC6A15, DEFB131A, SLC25A22, SYT12, RGS14, PHF8, HNRNPDL, RPH3A, DUS4L, BTF3L4, MPHOSPH9, ALDH3B2, SCAMP3, GEMIN8,
DHX36, SULT1A3, MAP7D2, SCGB1D1, KIAA0586, NKX1-2, HABP2, HMGN4, OR51E2, OR51C1, TIMM10, LAMTOR1, TOMT, RGS16, SEC14L3, CAPN8, CREG1, FAM216A, NPIPA2, AMPD3, LOX, TSPY10, SLC20A2, CH25H, LRRC25,
GRIFIN, FBXW8, FAM3C, RXRB, SLC39A7, GRPEL2, PLVAP, SLC60A2, CDKL2, TSR1, METTL26, LOC102724652, IRF7, FADD, COASY, PKMYT1, TMEM108, ZNF738, KRTAP13-2, TRIM72, WDR33, ZSCAN10, ECSIT, SETD6, DOK3,
PLEKHB2, NCOA3, TTLL10, IRF9, ARHGEF18, PLEKHG3, INPP5D, ADAMTS19, RCCD1, FAM91A1, FAM86B2, FAM86B1, GCN1, EEF2KMT, SCAND1, SLC51B, S100A7, OOEP, DIDO1, CTHRC1, CCER1, MRPL37, CGB5, KLF9, GPR3,
CCNE2, CCDC182, PVALEF, YDJC, IPO7, RAB21, KREMEN2, SLC9A7, USP36, OR2T34, MYH14, NRN1, PYROXD1, MAT1A, ATG5, CTNNA3, DCAF13, LORICRIN, MAGEB16, SAXO4, SBDS, KRTAP9-3, KLRG2, OR5C1, NEMF,
MORC4, SPPL2B, LSM7, CNDP1, MICOS10, PHF2, SPACA9, UBAC1, MORC3, NANOS1, TCEAL4, HSH2D, KLK15, RAB10, NUDT14, DUSP8, KCNK5, RHOD, PTPMT1, TGIF2-RAB5IF, LRRC58, TLCD3A, TBC1D3K, PRM3, FZD9,
KLF6, RASAL1, DPEP3, KLF4, TYW1B, ANAPC1, SMIM10L2B, LDHD, AFG1L, PER1, PFKL, H2BC4, CEP295NL, MRLN, PSG6, CDY2B, TUBB4A, RNFT2, ANAPC7, ARMCX1, LINGO3, ACY3, PCDHGA8, PCDHA10, GABRG3,
PTP4A3, SFRP1, C2CD2, ARSF, MATCAP2, JMJD6, TAS2R42, ROM1, SSTR3, KHK, SGMS1, TMEM222, DEFB1, NDUFAB1, SLC38A5, RPS6KA5, TOGARAM2, MRPL30, PIK3R3, TTC17, ECHDC1, ADPRM, ACOT6, PPP1R14B, TNS3,
WWP1, CEP152, ZNF165, PIGW, ADAMTS13, HLX, GJA3, USP32, SRFBP1, TRAP1, MTDH, ATP9B, STT3A, KIF17, KLHL30, ARSL, TBC1D3I, GRHPR, PATZ1, FAM53A, OTULIN-DT, ADGRB2, PNCK, HOXA4, MMAB,
TPTE2, PRDM15, SCMH1, FBXL13, GALT, NDUFS7, HMBS, STARD10, SHISA3, PRKCA, DUSP28, NR4A3, LRFN4, SMIM19, ZC3HAV1L, GPS1, P3H4, CSAD, CHRNA6, SUPT16H, OR2A7, EXTL2, SLC30A7, GGT6, TDRD12,
GREM2, UTRN, LDHAL6B, M1AP, SLC61A1, GID8, ZNF324, CCT6A, PSPH, LITAF, WDR4, NDUFV3, MAP1LC3A, NUDT10, CD200, TMEM191C, OR7C2, IKBKG, NBPF8, FARP1, PSMB7, TPM3, SKA3, MRPL57, NKAIN1,
AZIN2, SCN11A, WDR48, ADAR, VPS18, CCDC28B, LSM14B, CLCF1, FDX1, MX1, HIVEP2, MAN1A1, RPL7A, MED22, ACOT4, PPARGC1A, XPOT, PRR23D2, SRGAP1, PCDHA6, NEK8, LDB2, ADGRE5, OR2M5, DPRX,
USP30, RAB40AL, TRIM63, CLIP4, PRAMEF26, BRSK1, BZW2, IGFLR1, PRSS58, MARVELD1, RNF7, VN1R4, MARCHF2, NCR3, TIPE2, ZNF69, CYP4B1, APOBR, TNFAIP8L2-SCNM1, SCIN, PTRH2, ARL8A, PHYHIPL, GRID2IP, RTEL1,
STMN3, TRMT44, NDEL1, ERVMER34-1, BCL11B, OR5D3, ARRDC2, ISM2, HTR3C, SLC39A9, REV3L, SLK, CTSB, DCAF4L1, DPP3, ADAMTSL1, EMP3, TCF23, TEDC2, DNER, ZNF586, NPHS2, FAM246B, SETMAR, EEIG2,
RPS9, ZC3H6, TPSAB1, STAU2, DNAJC22, FNTA, UVRAG, HYLS1, ST3GAL4, RERE, ZZEF1, RIPPLY2, DGAT2, TMEM214, CCT5, ATPSCKMT, CBLN1, SHISA8, RPP40, TARDBP, CASP9, SIRPB1, TMPRSS9, TIGD7, NOSTRIN,
ARCN1, HSD11B2, DNAJC11, FITM2, WDR18, PWWP2B, AGO3, RPL34, GPATCH2L, TJP3, TRIM27, ABCF1, ATRAID, RNF157, TMEM50B, PRSS54, GINS3, SND1, ARMH4, MMP28, MAP6D1, PUS1, RNF130, PTGR3, DDX49,
ARHGEF11, HMGN1, PNPT1, CEBPA, CAMTA2, EPRS1, ATP6V0B, MROH1, NFATC2, RNASE3, MAP3K2, AQP3, MIEF2, SERGEF, COX20, GAL3ST3, AACS, USP37, CNOT9, AMIGO2, ZSCAN18, ITGB3BP, TOB1, RHEB, DDX59,
AFG3L2, B3GNT2, CFAP410, DNAAF2, MLLT6, RBM18, IL5, ATP2A3, ALOX15, CHAD, KIFC1, ZHX3, DHH, GPR155, CRCP, FAM120C, SLCO4A1, SLBP, MRFAP1, SRRM2, PCK2, OR2C1, RPP14, HTD2, REG4,
DLK2, SCYGR1, GSDMB, SCOC, GPR142, CT45A8, RAD51D, FNDC8, OR5D13, SPINT4, MBLAC1, LRRC31, NLRP4, TSPAN3, CLEC4C, MUC20, OR1L8, CORT, SLC4A9, PI16, UQCRC1, SH3BP5, ZNF723, SSH1, DCAF10,
PSMB4, TMED2, ZNF813, SYCE2, CFLAR, ZNF525, ACVR2A, USP17L3, USP17L2, USP17L8, ZBTB17, ZFYVE16, COMMD7, DRG2, SNX21, TNNC2, PSMD2, ATCAY, SYNE2, EBF2, WDR70, SNAPC2, LSM12, PTCRA, AIMP2,
GFUS, NME3, RTL5, TCF3, ENO4, PCDHB12, ZER1, NAIF1, SLC25A25, H6PD, RPS8, RGCC, SMDT1, CYSTM1, SIRPD, DCAF11, CYP4A11, LRRC55, FAM246C, SRPX, ARL2BP, B3GNT4, BAHCC1, UBALD1, TRAPPC12,
PTGER3, TRIM35, ADAMTSL4, SALL3, STARD9, DOCK3, TXNIP, CRHR2, PERM1, RUBCN, DAZ3, DAZ1, NAPB
